FARSB (Homo sapiens): relations recorded in curated interaction databases

FARSB interacts with AAR2 (BioGRID) [PMID 28515276]; AARS1 (BioGRID) [PMID 22939629]; ACE2 (BioGRID) [PMID 36057605]; ACTB (IntAct) [PMID 15047060]; ACTC1 (BioGRID) [PMID 30890647]; AMD1 (BioGRID) [PMID 33961781]; ANKRD55 (BioGRID) [PMID 31620119]; ANLN (BioGRID) [PMID 31586073]; ANXA1 (IntAct) [PMID 15047060]; ANXA2 (IntAct) [PMID 15047060]; ANXA6 (IntAct) [PMID 15047060]; APBA3 (IntAct/BioGRID) [PMID 28514442, 33961781]; ARHGAP24 (BioGRID) [PMID 36168627]; ARIH1 (BioGRID) [PMID 27565346]; ARSF (BioGRID) [PMID 33961781]; ATG16L1 (BioGRID) [PMID 30196744]; ATP5F1A (IntAct) [PMID 15047060]; ATXN1 (IntAct) [PMID 32814053]; BAP1 (BioGRID) [PMID 35446349]; BCAR1 (IntAct) [PMID 28007913]; BIRC3 (BioGRID) [PMID 30948266]; BRCA1 (BioGRID) [PMID 34591612]; BRD4 (BioGRID) [PMID 32416067]; BRK1 (BioGRID) [PMID 33961781]; CCNF (BioGRID) [PMID 36114006].
FARSB interacts with CD274 (BioGRID) [PMID 32941674]; CD4 (IntAct/BioGRID) [PMID 15047060]; CENPM (BioGRID) [PMID 33961781]; CEP63 (IntAct) [PMID 35709258]; CFH (BioGRID) [PMID 34943047]; CFTR (IntAct) [PMID 36012204]; DDA1 (IntAct/BioGRID) [PMID 20562859]; DDX3X (IntAct) [PMID 15047060]; DDX5 (IntAct) [PMID 15047060]; DGUOK (BioGRID) [PMID 35831314]; DHRS2 (IntAct) [PMID 15047060]; DTX3 (IntAct/BioGRID) [PMID 26186194, 28514442]; EEF1B2 (IntAct) [PMID 15047060]; EFTUD2 (BioGRID) [PMID 28515276]; EIF2AK2 (IntAct/BioGRID) [PMID 21903422]; EIF3B (IntAct) [PMID 15047060]; EIF3C (IntAct) [PMID 15047060]; EIF3D (IntAct) [PMID 15047060]; EIF3E (IntAct) [PMID 15047060]; EIF3I (IntAct) [PMID 15047060]; EIF3K (IntAct) [PMID 15047060]; EIF3M (IntAct) [PMID 15047060]; EIF4A2 (IntAct) [PMID 15047060]; ENG (IntAct/BioGRID) [PMID 31540324]; ENO1 (IntAct) [PMID 15047060].
FARSB interacts with ESR1 (IntAct/BioGRID) [PMID 31527615]; ESR2 (BioGRID) [PMID 29509190]; EZH2 (BioGRID) [PMID 36517590]; EZR (IntAct/BioGRID) [PMID 29568061]; FAF1 (BioGRID) [PMID 22863883]; FARSA (IntAct/DIP/BioGRID) [PMID 20223217, 22939629, 26186194, 26344197, 28514442, 32296183 and 2 more]; FGB (IntAct/BioGRID) [PMID 28514442]; FGFR1 (IntAct/BioGRID) [PMID 31980649]; FN1 (IntAct/BioGRID/HPRD) [PMID 11801638, 19738201]; FOXR1 (IntAct/BioGRID) [PMID 25609649]; FZR1 (BioGRID) [PMID 33306668]; GANAB (BioGRID) [PMID 22863883]; GAPDH (IntAct) [PMID 15047060]; GART (BioGRID) [PMID 22863883]; GATA3 (IntAct/BioGRID) [PMID 34591612]; GHRL (BioGRID) [PMID 33961781]; GLI1 (IntAct/BioGRID) [PMID 25609649]; GNAI2 (IntAct) [PMID 15047060]; GPX7 (IntAct/BioGRID) [PMID 28514442, 33961781]; GRN (IntAct) [PMID 26370502]; GSK3B (BioGRID) [PMID 30711629]; GTF2E2 (IntAct/BioGRID) [PMID 28514442, 33961781]; H2BC10 (IntAct) [PMID 15047060]; H2BC4 (IntAct) [PMID 15047060]; H2BC6 (IntAct) [PMID 15047060].
FARSB interacts with H2BC7 (IntAct) [PMID 15047060]; H2BC8 (IntAct) [PMID 15047060]; HDGF (IntAct/BioGRID) [PMID 21907836]; HEXIM1 (BioGRID) [PMID 29845934]; HNF4A (BIND) [PMID 14988562]; HNRNPA1 (IntAct) [PMID 15047060]; HNRNPA2B1 (IntAct) [PMID 15047060]; HNRNPD (IntAct) [PMID 15047060]; HNRNPH1 (IntAct) [PMID 15047060]; HSBP1 (BioGRID) [PMID 33961781]; HSP90AA1 (IntAct) [PMID 15047060]; HSP90AB1 (IntAct) [PMID 15047060]; HSPA8 (IntAct/BioGRID) [PMID 15047060, 27684187]; HSPD1 (IntAct) [PMID 15047060]; HSPH1 (BioGRID) [PMID 22863883]; HTT (IntAct) [PMID 32814053]; IARS1 (BioGRID) [PMID 22939629, 26344197]; ITFG1 (BioGRID) [PMID 25437307]; ITGA4 (BioGRID) [PMID 22623428]; JUN (IntAct) [PMID 25609649]; KCTD10 (BioGRID) [PMID 31280863]; KPNB1 (IntAct) [PMID 15047060]; LCK (IntAct) [PMID 15047060]; LGALS9 (BioGRID) [PMID 31995728]; LMBR1L (BioGRID) [PMID 31073040].
FARSB interacts with LRPPRC (IntAct) [PMID 15047060]; LRRK2 (IntAct) [PMID 31046837]; MAB21L2 (IntAct/BioGRID) [PMID 30833792]; MAD2L2 (BioGRID) [PMID 30154076]; MAGEB10 (IntAct/BioGRID) [PMID 28514442]; MALAT1 (BioGRID) [PMID 28973437]; MAPT (IntAct) [PMID 26269332, 35063084]; MCM2 (BioGRID) [PMID 25963833]; MIPEP (BioGRID) [PMID 35831314]; MME (IntAct) [PMID 15047060]; MSRA (BioGRID) [PMID 32456285]; MTCH2 (BioGRID) [PMID 27684187]; MTMR14 (BioGRID) [PMID 28675297]; MTPN (BioGRID) [PMID 33961781]; MYC (BioGRID) [PMID 29467282]; MYL12A (IntAct) [PMID 15047060]; MYL6 (IntAct) [PMID 15047060]; NAA40 (BioGRID) [PMID 33916271]; NCL (IntAct) [PMID 15047060]; NPM1 (IntAct) [PMID 15047060]; NR2C2 (BioGRID) [PMID 30463901]; NR3C1 (BioGRID) [PMID 31182584]; NTRK1 (BioGRID) [PMID 25921289]; NXF1 (BioGRID) [PMID 22658674]; OGT (BioGRID) [PMID 26344197].
FARSB interacts with OTUB1 (IntAct/BioGRID) [PMID 26752685]; PAICS (BioGRID) [PMID 22863883]; PAK4 (IntAct) [PMID 29100370]; PHB1 (IntAct/BioGRID) [PMID 15047060, 27025967]; PINK1 (BioGRID) [PMID 31300519]; PITX1 (BioGRID) [PMID 33961781]; PLEKHA4 (BioGRID) [PMID 31091453]; PLOD2 (BioGRID) [PMID 22863883]; PPP1R8 (BioGRID) [PMID 35831314]; PRKN (BioGRID) [PMID 35256949, 35509820]; PRMT1 (BioGRID) [PMID 34728620]; PTEN (BioGRID) [PMID 31685992]; PTPRR (IntAct/BioGRID) [PMID 31980649]; RAC1 (IntAct/BioGRID) [PMID 31980649]; RAC2 (BioGRID) [PMID 31871319]; RACK1 (IntAct) [PMID 15047060]; RAF1 (BioGRID) [PMID 36244648]; RAN (IntAct) [PMID 15047060]; RANBP3 (BioGRID) [PMID 22863883]; RECQL4 (BioGRID) [PMID 29229926]; RHOA (BioGRID) [PMID 31871319]; RHOB (BioGRID) [PMID 31871319]; RHOBTB2 (BioGRID) [PMID 31871319]; RHOC (BioGRID) [PMID 31871319]; RHOU (BioGRID) [PMID 31871319].
FARSB interacts with RHOV (BioGRID) [PMID 31871319]; RND1 (BioGRID) [PMID 31871319]; RPL11 (IntAct) [PMID 15047060]; RPL18 (IntAct) [PMID 15047060]; RPL22 (IntAct) [PMID 15047060]; RPL24 (BioGRID) [PMID 22863883]; RPL7 (IntAct) [PMID 15047060]; RPL7A (IntAct) [PMID 15047060]; RPLP0 (IntAct/BioGRID) [PMID 15047060, 22863883]; RPLP1 (IntAct/BioGRID) [PMID 15047060, 22863883]; RPS10 (IntAct) [PMID 15047060]; RPS12 (IntAct) [PMID 15047060]; RPS13 (IntAct) [PMID 15047060]; RPS18 (IntAct) [PMID 15047060]; RPS19 (IntAct) [PMID 15047060]; RPS24 (IntAct) [PMID 15047060]; RPS3A (IntAct) [PMID 15047060]; RPS4X (IntAct) [PMID 15047060]; RPS7 (IntAct) [PMID 15047060]; RPS8 (IntAct) [PMID 15047060]; RPS9 (IntAct) [PMID 15047060]; RPSA (IntAct) [PMID 15047060]; RRM1 (BioGRID) [PMID 35831314]; SAR1B (BioGRID) [PMID 35271311]; SCYL3 (BioGRID) [PMID 33961781].
FARSB interacts with SET (BioGRID) [PMID 22863883]; SF1 (BioGRID) [PMID 22863883]; SF3B4 (BioGRID) [PMID 34133714]; SH2D3C (IntAct/BioGRID) [PMID 31980649]; SKA3 (BioGRID) [PMID 33106477]; SLX4 (IntAct) [PMID 19596235]; SMPDL3B (BioGRID) [PMID 35831314]; SPRTN (BioGRID) [PMID 33567341]; SSRP1 (IntAct) [PMID 15047060]; STAT1 (IntAct) [PMID 26966684]; SUMO2 (BioGRID) [PMID 32786267]; SUPT5H (BioGRID) [PMID 22863883]; SWAP70 (BioGRID) [PMID 22863883]; TARS1 (BioGRID) [PMID 26344197]; TARS3 (BioGRID) [PMID 26344197]; TEKT2 (BioGRID) [PMID 26186194]; TENT5C (BioGRID) [PMID 32963011]; TNPO1 (IntAct) [PMID 15047060]; TOLLIP (BioGRID) [PMID 33545068]; TP53 (IntAct/BioGRID) [PMID 34591612]; TPT1 (BioGRID) [PMID 28846114]; TRIM28 (BioGRID) [PMID 29955894]; TRIM67 (BioGRID) [PMID 36215168]; TUBA1A (IntAct) [PMID 15047060]; TUBB (IntAct) [PMID 15047060].
FARSB interacts with UBA5 (BioGRID) [PMID 20562859]; UBB (IntAct) [PMID 15047060]; UBE2A (BioGRID) [PMID 28031328]; UGP2 (BioGRID) [PMID 22863883]; USP47 (IntAct/BioGRID) [PMID 28514442]; USP8 (BioGRID) [PMID 22939629]; VCAM1 (IntAct/BioGRID) [PMID 19738201, 22623428]; VCP (BioGRID) [PMID 35562734]; VDAC1 (IntAct) [PMID 15047060]; VDAC2 (IntAct) [PMID 15047060]; VDAC3 (IntAct) [PMID 15047060]; VIM (IntAct) [PMID 15047060]; WWOX (BioGRID) [PMID 30619736]; XRCC6 (BioGRID) [PMID 22863883]; YBX1 (IntAct) [PMID 15047060]; ZBTB9 (BioGRID) [PMID 33961781]; ZC3H18 (BioGRID) [PMID 29298432]; ZRANB1 (BioGRID) [PMID 33853758, 35944360].
FARSB is in a complex with FARSA (IntAct) [PMID 14681455, 20223217].